Organism: Xenopus tropicalis
Source: Gene Ontology annotations
Aspect: biological process
Evidence codes: IEA electronic annotation; ISS sequence or structural similarity

Genes annotated directly (1):
- nme6 (NME/NM23 nucleoside diphosphate kinase 6): acts upstream of or within, ISS (occurs in mitochondrial matrix)

Genes annotated directly: acts upstream of or within, IEA (4):
- gmpr (guanosine monophosphate reductase)
- gmpr2 (guanosine monophosphate reductase 2)
- nt5c1a (5'-nucleotidase, cytosolic IA)
- tk2 (thymidine kinase 2, mitochondrial)

Further genes annotated to more specific terms (209):
adcy1, adcy4, adcy5, adcy6, adcy7, adcy8, adcy9, adk, adsl, adss1, adss2, afmid, ak1, ak2, ak3, ak4, ak9, aldh1l1, aldh1l2, aldoa, aldob, aldoc, ampd1, ampd2, ampd3,
aprt, aprtl, aspdh, atic, atp5f1a, atp5f1b, atp5f1c, atp5f1d, atp5f1e, atp5mc2, atp5mc3, atp5me, atp5mf, atp5mg, atp5pb, atp5pd, atp5pf, atp5po, ATP6, atp6v1a, atp6v1al, atp6v1b1, atp6v1b2, bpgm, cad,
cda, cmpk1, cmpk2, cnp, ctps1, ctps2, dctd, dctpp1, dhodh, dnajc27, dtymk, dut, eno1, eno3, eno4, enpp1, entpd4, entpd7, fhit, fignl1, flad1, g6pd, gapdh, gart, gck,
gfod3, gmps, gpd2, gpi, gucy1a1, gucy1a2, gucy1b1, gucy1b2, gucy2c, gucy2d, gucy2dl, gucy2f, gucy2g, guk1, h6pd, haao, hint1, hk1, hk3, hkdc1, hkdc1l, hprt1, idh1, idh2, ido2,
impdh1, impdh2, itpa, kars1, kmo, kynu, LOC100145149, LOC100485140, LOC100489435, LOC100490887, LOC100492955, LOC100493823, LOC100496629, LOC101730829, LOC101732477, LOC101732945, LOC105947067, LOC116407927, LOC116407971, LOC116408752, mdh1, mdh1b, mt-atp6, mt-atp8, mthfd1,
mtnap1, nadk, nadk2, nadsyn1, nampt, naprt, naxd, nme2, nme3, nme4, nme5, nme7, nme9, nmnat1, nmnat2, nnt, nppb, nppc, npr1, npr2, nt5c2, nt5dc4, nt5e, nt5m, nudt12,
nudt15, nudt17, nudt2, nudt4, paics, paics.2, papss1, papss2, parg, pde2a, pde4a, pde4b, pde4c, pde4d, pde8a, pde8b, pde9a, pde9al, pfas, pfkm, pfkp, pgam1, pgam2, pgd, pgk1,
pgls, pklr, pkm, pnp, ppat, prps1, prps2, prpsap1, prpsap2, qprt, ran, rbks, rfk, rpe, rpia, rrm1, samhd1, sarm1, shpk, slc25a12, slc25a13, slc25a18, slc25a22l, taldo1, tk1,
tkt, tpi1, tyms, uck1, uck2, uckl1, umps, upp1, upp2

GO term: nucleotide metabolic process
The chemical reactions and pathways involving a nucleotide, a nucleoside that is esterified with (ortho)phosphate or an oligophosphate at any hydroxyl group on the glycose moiety; may be mono-, di- or triphosphate; this definition includes cyclic nucleotides (nucleoside cyclic phosphates).
Identifier: GO:0009117
Synonyms: nucleotide metabolism
Parent terms: is a nucleoside phosphate metabolic process
Child terms with annotated genes: purine nucleotide metabolic process (182); pyrimidine nucleotide metabolic process (31); nucleotide biosynthetic process (122); nucleotide catabolic process (55); cyclic nucleotide metabolic process (35); ribonucleotide metabolic process (142); 2'-deoxyribonucleotide metabolic process (15); diadenosine polyphosphate metabolic process (3); nicotinamide nucleotide metabolic process (68); flavin adenine dinucleotide metabolic process (1)
